Disease: Catel Manzke syndrome
Species: Caenorhabditis elegans
Database: Alliance of Genome Resources disease annotations
Description: A bone disease that is characterized by the Pierre Robin anomaly, which comprises cleft palate, glossoptosis, and micrognathia, and a unique form of bilateral hyperphalangy in which there is an accessory bone inserted between the second metacarpal and its corresponding proximal phalanx, resulting in radial deviation of the index finger and that has material basis in homozygous or compound heterozygous mutation in the TGDS gene on chromosome 13q32.
Identifier: DOID:0081122
Synonyms: CATMANS; hyperphalangy-clinodactyly of index finger with Pierre Robin syndrome; Index Finger Anomaly With Pierre Robin Syndrome; MICROGNATHIA DIGITAL SYNDROME; Palatodigital syndrome, Catel-Manzke type; Pierre Robin syndrome with hyperphalangy and clinodactyly
Parent terms: is a bone disease; is a Weissenbacher-Zweymuller syndrome; is a Congenital Hand Deformities
Evidence codes: IEA electronic annotation

Associated genes (2):
- bus-5 (dTDP-D-glucose 4,6-dehydratase): implicated via orthology, IEA based on TGDS (Hsa), Tgds (Mmu)
- rml-4 (NAD(P)-bd_dom domain-containing protein;dTDP-D-glucose 4,6-dehydratase): implicated via orthology, IEA based on TGDS (Hsa), Tgds (Mmu)
